Organism: Aspergillus nidulans FGSC A4
Source: Gene Ontology annotations
Aspect: molecular function
Evidence codes: IBA biological aspect of ancestor; IEA electronic annotation

Genes annotated directly (1):
- ANIA_10060 (putative glycogen debranching enzyme Gdb1): enables, IBA; IEA

GO term: 4-alpha-glucanotransferase activity
Catalysis of the transfer of a segment of a (1->4)-alpha-D-glucan to a new 4-position in an acceptor, which may be glucose or (1->4)-alpha-D-glucan.
Identifier: GO:0004134
Parent terms: is a hexosyltransferase activity
